Organism: Schizosaccharomyces pombe
Source: PomBase single-locus phenotype annotations

Genes whose perturbation gives this phenotype (1):
- zhf1 (ER zinc importer, CDF family, Zhf1): zhf1delta (deletion, quantitative PCR) PMID:18637840

Further genes annotated to more specific terms (2):
- loz1 (zf-C2H2 type transcription factor)
- pho8 (alkaline phosphatase)

Phenotype: decreased RNA level during cellular response to zinc ion
A cell phenotype observed in the vegetative growth phase of the life cycle in which the amount of RNA measured in a cell during a cellular response to zinc ion is lower than normal. Total RNA or a specific RNA may be affected.
Identifier: FYPO:0001546
Synonyms: decreased RNA level during cellular response to zinc; decreased RNA level during cellular response to zinc ion during vegetative growth; decreased transcript level during cellular response to zinc ion; reduced RNA level during cellular response to zinc ion
Parent terms: is a decreased RNA level during vegetative growth
Child terms with annotated genes: decreased RNA level during stress response to zinc ion (2)
